inositol phosphate catabolic process
Mus musculus, Gene Ontology annotations

The chemical reactions and pathways resulting in the breakdown of an inositol phosphate, 1,2,3,4,5,6-cyclohexanehexol, with one or more phosphate groups attached.

Identifier: GO:0071545
Synonyms: inositol phosphate breakdown; inositol phosphate catabolism; inositol phosphate degradation
Parent terms: is a inositol phosphate metabolic process; is a polyol catabolic process; is a organophosphate catabolic process
Child terms with annotated genes: diphosphoinositol polyphosphate catabolic process (4)
Aspect: biological process
Evidence codes: IEA electronic annotation; ISO sequence orthology

Genes annotated directly (3):
- Pten (phosphatase and tensin homolog): involved in, ISO
- Ntsr1 (neurotensin receptor 1): involved in, ISO; IEA
- Synj2 (synaptojanin 2): involved in, ISO

Further genes annotated to more specific terms (4):
Nudt10, Nudt3, Nudt11, Nudt4
